# paroxysmal nocturnal hemoglobinuria

Organism: Homo sapiens
Source: Alliance of Genome Resources disease annotations
Evidence codes: IAGP association of genotype and phenotype; IDA direct assay; IEA electronic annotation; IEP expression pattern

An acquired hemolytic anemia that is characterized by abdominal pain, hematuria, esophageal dysmotility and thrombosis, has material basis in defect in the cell membrane glycosyl phosphatidylinositols that protect red blood cells from the innate complement immune system.

Associated genes (7):
- C3 (complement C3): implicated, IDA PMID:6915939
- HLA-DQA1 (major histocompatibility complex, class II, DQ alpha 1): implicated, IAGP PMID:12070003
- C5 (complement C5): implicated, IAGP
- HLA-DQB1 (major histocompatibility complex, class II, DQ beta 1): implicated, IAGP PMID:12070003
- PIGT (phosphatidylinositol glycan anchor biosynthesis class T): implicated, IAGP
- CXCR4 (C-X-C motif chemokine receptor 4): marker, IEP PMID:22206707
- PIGA (phosphatidylinositol glycan anchor biosynthesis class A): implicated via orthology, IEA based on SPT14 (Sce) | implicated, IAGP PMID:12424196; IAGP

Identifier: DOID:0060284
Synonyms: cold paroxysmal hemoglobinuria; Marchiafava Micheli Syndrome; paroxysmal hemoglobinuria
Parent terms: is a myelodysplastic syndrome; is a hemoglobinuria
